Organism: Caenorhabditis elegans
Source: WormEnrichr library GO Biological Process GeneRIF
Set type: genes linked to the term through PubMed papers that mention both

Genes (63):
aak-2 amph-1 arx-7 atf-7 atfs-1 cdc-42 cebp-1 ced-10 chin-1 cki-1 cnnm-1 cnnm-3 cnt-1 crt-1 daf-16 daf-2 dapk-1 dat-1 dlk-1 dma-1 dsh-2 dyn-1 ets-4 fbf-1 fpn-1.1
glr-1 klp-4 lgl-1 madd-3 mig-5 nap-1 nhx-2 par-1 par-2 pbo-1 phb-1 pkc-3 pmk-1 pmk-3 ptrn-1 puf-8 rab-10 rab-11.1 rab-28 rab-5 rabx-5 rei-1 rin-1 sar-1 sek-3
sma-6 sorf-1 sorf-2 sur-6 svh-2 tbc-2 tbc-8 tcer-1 trx-1 unc-116 vps-33.1 vps-33.2 xbp-1

Gene list: regulation of peptide transport (GO:0090087)
